Gene list: PIK3CG
Species: Homo sapiens
Database: Harmonizome dataset PhosphoSitePlus Substrates of Kinases
Description: phosphatidylinositol-4,5-bisphosphate 3-kinase, catalytic subunit gamma. This gene encodes a protein that belongs to the pi3/pi4-kinase family of proteins. The gene product is an enzyme that phosphorylates phosphoinositides on the 3-hydroxyl group of the inositol ring. It is an important modulator of extracellular signals, including those elicited by E-cadherin-mediated cell-cell adhesion, which plays an important role in maintenance of the structural and functional integrity of epithelia. In addition to its role in promoting assembly of adherens junctions, the protein is thought to play a pivotal role in the regulation of cytotoxicity in NK cells. The gene is located in a commonly deleted segment of chromosome 7 previously identified in myeloid leukemias. Several transcript variants encoding the same protein have been found for this gene. [provided by RefSeq, Sep 2013] (NCBI Entrez Gene Database, 5294)
Link: http://www.ncbi.nlm.nih.gov/gene/5294
Set type: kinase
Association: substrate-kinase associations from low-throughput or high-throughput phosphoproteomics data
Measurement: association by data aggregation

Genes (2):
- PIK3CG (phosphatidylinositol-4,5-bisphosphate 3-kinase catalytic subunit gamma)
- SET (SET nuclear proto-oncogene)
